hsa-miR-152-5p
Homo sapiens, DIANA-TarBase v9

Targets supported by HITS-CLIP (512):
MCMBP, USP35, BDP1, NUP210L, UGCG, TPI1, KDM6A, PIM3, EPS8, USE1, NOMO2, EIF1, DYRK1A, TRIM44, TADA2A, ASXL2, TDG, RSBN1, SEC24B, UBQLN4, ANKHD1-EIF4EBP3, STAM, ATP5MG, RB1CC1, SUPT6H,
CCNL2, ZMYND11, ZNF451, CHMP1B, FREM2, XPO1, MACF1, PPP1R16B, KRT19, ARF6, ECD, GBA1, PHTF2, ZNF618, LONRF1, ATAD2B, LPCAT1, VPS37A, DPYSL2, NCOA3, KDM6B, ANKRD17, ENSG00000284989, ENSG00000289694, DMPK,
CSNK1E, ARFGEF2, NIPBL, OGT, JADE2, SRRT, CRIM1, RNF103, ENSG00000255508, AQR, ABHD18, DSP, SRRM2, JPH1, COL6A3, COMMD7, A4GALT, CHCHD2, CORO1C, ADNP, ATXN2L, FMNL2, MAU2, ACTR2, TSC22D2,
PPP4R3A, CDC27, CCDC6, PSMD3, KAT6A, CS, PABPC1, NCOA6, CREBBP, SPECC1L, PPM1D, PLAGL1, PHF14, MYO5A, LARS1, RAD21, NOP16, MAP4K3, BRD4, HIPK1, RC3H2, THRAP3, TUBD1, XPO7, DCAF12,
MEX3A, KMT2D, CD151, CCT5, OTUB1, TAF13, ARID2, NAA15, RING1, PFDN4, TANC2, PRPF4, CEP43, GABPB1, ACAP2, SF3B3, NOP9, ZFHX3, GABARAPL2, EIF1AD, WAPL, CTSH, PDE8A, ILRUN, RPN2,
NRIP1, EGFR, CBX6, CTNNB1, TOP1, ATAD1, PIGB, GTF3C4, SPECC1L-ADORA2A, BAZ2A, OAZ2, DDB1, DNAJC27, GATA3, ENSG00000261915, FOSL2, ANP32A, PSMD8, MT-ND4, CNTROB, BCOR, FBXO5, INTS1, IARS1, ATP1A1,
NFYA, LCOR, SRGAP2C, BAMBI, AFDN, SMG7, LITAF, ARHGEF10, SLC38A12, C6orf62, DENND4C, ORC4, PLEC, HSP90B1, ASAP1, MADD, TNPO2, ZNF521, MPND, MAP1B, GSTZ1, MCM2, ATP5F1B, ZBTB34, DTL,
USP47, MAPK1IP1L, PDCD6, NEO1, ADD1, KPNB1, UCHL5, NCKAP1, TGS1, PDCD6IP, YES1, MATN2, C1QTNF3-AMACR, LRP1, MED13L, HECTD1, SLIT2, CKAP5, ENSG00000261732, FTO, DDAH2, SRSF9, ARRDC3, CDK17, PHKG2,
KBTBD2, CELSR2, KTN1, DEDD, KRT13, PPAN-P2RY11, NFE2L2, ARF1, STRN3, HUWE1, TMEM107, SETX, FRYL, ENSG00000272741, GOLPH3, ZBTB5, DHX40, UBQLN2, SYNE1, HIVEP1, TRPS1, ZHX1, TP53BP1, MAPK14, CNOT4,
ENSG00000256500, HIRA, RPP25, SLC38A2, OGFR, SHANK3, CDK16, ATXN7, NUCB2, KRT8, MTHFD1, SH3RF1, GREB1, PIP4K2C, CAST, HSPA1B, ENSG00000285542, DCP1A, ABI1, FZD6, PURA, MDN1, VEZF1, PRKCE, CDC42,
PIK3CB, BMPR2, KDM5B, ENSG00000286001, APLP2, MRPL3, EIF3H, RNF216, RHOBTB3, COX6B1, MAP3K7, DUSP3, PPP1CC, NPLOC4, UGGT1, SH2B3, FAM20B, STK38, GTF2IRD1, ABI3BP, MTCH2, SRCAP, ENSG00000267120, YWHAE, FUBP1,
HYOU1, TSR1, PHIP, ARHGEF5, MSI2, TLK1, JAK1, IER5L, PMEPA1, AHCTF1, MAPT, COX7B, ANXA11, STX3, CAD, DDX6, ANAPC13, IGF1R, DDX54, GBE1, NFAT5, BIRC6, GPR137C, PDS5A, G3BP2,
MAPK9, VPS35, RALGAPB, EXOC2, SEPTIN2, TCF25, ATF2, ERBB2, NUAK2, SEPHS2, MYH10, GLCE, ZBTB41, CDCP1, TNKS2, BUB3, TJP1, MSL2, TC2N, SLC25A46, DNMBP, RNF25, PRKDC, TMF1, SP3,
ENSG00000282034, TSPAN17, PTPN1, CCNC, ILF2, WDR77, PSMD9, PRMT3, CIT, TACC2, TIPRL, LAMC1, ZBTB46, RPL35A, TPTEP2-CSNK1E, MTMR12, ARHGAP10, TFDP2, TRAF7, BLTP2, PDCD6-AHRR, TICRR, FBN1, ZNF207, MDM4,
ROCK1, CLTC, KLHL9, SMG1, TUBB4B, NDE1, CTNND1, EIF3E, MMGT1, SMC4, ST3GAL3, FST, BAX, KBTBD7, BLTP1, KRIT1, DSG2, ARAF, USP15, COL18A1, TMX2-CTNND1, LSM14B, MEF2A, TRIM28, VPS11,
SEL1L, CCDC22, PRRC2C, ISYNA1, DIP2B, C1QTNF3, ESYT2, RRP1B, INO80C, U2AF1L4, EIF4G2, DYNC1H1, PHC3, GLUL, PRKACB, HIVEP3, CDC40, KBTBD11-OT1, GOLGA4, SF3B2, EDC4, LRPPRC, WDR44, C6orf136, ECPAS,
BCAS3, PIAS2, SEC16A, ATG2B, KIZ, EIF4G3, SETD5, SSR3, PLS3, ZNF644, BCL2L1, SGSM2, PSMA7, ZDHHC9, PHGDH, MSH6, MTA1, PTPA, LIN7A, PSMD4, EEF1G, REV1, HNRNPUL1, SDC4, ANKHD1,
PTPN12, RPS14, MTOR, SQOR, INPP5E, TRAPPC11, NOLC1, ACIN1, CEMIP, DSEL, LSM14A, UBA1, IFT22, DENND4B, UBE4B, NCAPG, ABCA2, MBD4, PRKAB2, MED23, BTG1, GPD2, RLF, CRAMP1, APP,
ARHGAP11A, PCYT1A, CKS2, PPP1R7, RBM10, DICER1, ARID1A, SP1, SNX14, BTBD10, NAP1L1, ENSG00000260170, PGD, MASTL, IPO7, ZFR, PDE4A, ALB, ENSG00000256950, CDS1, SGTA, HAT1, RPRD1A, RPEL1, TTC7B,
IQGAP1, STT3B, NR1D2, RLIM, HMCN1, ECT2, PDCD11, SNRNP40, TOP2B, UBN2, VRK3, PRRC2A, SMCHD1, WDR6, SLC7A6, PIP4P1, CDH1, GSPT1, OCRL, NKX3-1, YWHAB, CDK13, SCAMP3, WWC3, NEMF,
TOR1A, SSX2IP, NAA50, PICALM, PPAN, PTPN14, RAP1B, OXR1, HYLS1, COL6A1, ASH1L, HSP90AB1
